Relations of Homo sapiens OPN1LW in curated interaction databases, through Pathway Commons

OPN1LW interacts with ACTBL2 (BioGRID) [PMID 33961781]; NCOA2 (HPRD) [PMID 9430642]; NRM (IntAct/BioGRID) [PMID 32296183]; PIAS3 (HPRD) [PMID 14691252]; RANBP2 (BioGRID/HPRD) [PMID 8857542]; TICAM2 (HPRD) [PMID 14517278]; TRARG1 (BioGRID) [PMID 32296183].